Organism: Drosophila melanogaster
Source: Alliance of Genome Resources disease annotations
Evidence codes: IEA electronic annotation

Associated genes (1):
- Opa1 (Optic atrophy 1): implicated via orthology, IEA based on OPA1 (Hsa); IEA based on MGM1 (Sce)

Disease: Behr syndrome
A nervous system disease characterized by early-onset optic atrophy, ataxia, pyramidal signs, spasticity, and intellectual disability that has material basis in homozygous or compound heterozygous mutation in the OPA1 gene on chromosome 3q29.
Identifier: DOID:0111580
Synonyms: ABORTIVE CEREBELLAR ATAXIA; Abortive cerebellar ataxia (BEHRS); BEHRS; infantile hereditary optic atrophy, Behr complicated form of; infantile hereditary optic atrophy, with neurologic abnormalities; optic atrophy in early childhood, associated with ataxia, spasticity, mental retardation, and posterior column sensory loss
Parent terms: is a autosomal recessive disease; is a intellectual disability; is a syndrome; is a optic atrophy; is a Hearing Loss; is a Ataxia; is a Spasm
